GOBP_RESPONSE_TO_INTERLEUKIN_2
Homo sapiens, MSigDB 2026.2.Hs, GO biological process

response to interleukin-2

Exact source: GO:0070669

Members (11):
CITED1 EZR IL2 IL2RA IL2RB IL2RG JAK1 JAK3 PTPN2 STAT3 STAT5A
